regulation of tyrosine phosphorylation of STAT protein
Homo sapiens, Gene Ontology annotations

Any process that modulates the frequency, rate or extent of the introduction of a phosphate group to a tyrosine residue of a STAT (Signal Transducer and Activator of Transcription) protein.

Identifier: GO:0042509
Parent terms: is a regulation of peptidyl-tyrosine phosphorylation
Regulates: regulates tyrosine phosphorylation of STAT protein
Child terms with annotated genes: positive regulation of tyrosine phosphorylation of STAT protein (31); negative regulation of tyrosine phosphorylation of STAT protein (6)
Aspect: biological process
Evidence codes: IMP mutant phenotype

Genes annotated directly (1):
- CNOT7 (CCR4-NOT transcription complex subunit 7): involved in, IMP PMID:23386060

Further genes annotated to more specific terms (34):
ARL2BP, CNTF, CSF1R, CTF1, ERBB4, FGFR3, FLT3, HES1, IFNG, IFNL1, IL10, IL10RA, IL10RB, IL12A, IL13, IL13RA1, IL18, IL20, IL21, IL2RG, IL31RA, IL4, IL4R, IL7, IL7R,
JAK2, KIT, OSM, PARP14, PARP9, PIBF1, PTPN2, TNFRSF18, TNFSF18
